# Hyperadrenalism

Organism: Homo sapiens
Source: Enrichr library Rare Diseases GeneRIF ARCHS4 Predictions
Set type: genes associated with a disease
Resource: https://www.ncbi.nlm.nih.gov/gene/about-generif

Genes (200):
TLN1, OGDH, FOSL2, LRP1, CYP17A1, DLST, P4HB, ERGIC1, PCK1, TNIP1, RXRA, TMEM63B, MOGS, TJP2, APLP2, PLEKHM2, MYO1C, ANPEP, BCL2L2, ENTPD5, SLC36A1, PNPLA6, ABCD1, MAOB, IL6ST,
PACSIN2, C1S, NFE2L1, SLC39A14, CYP21A2, ANO6, SCARB1, RETSAT, FCGRT, HNF4A, PXDC1, SLC4A2, SLC39A7, CHMP4B, PPARD, GNB2, C1orf115, TMEM176A, RRBP1, APH1A, TBC1D2B, LRP5, MAPKAPK2, STAR, SULT2A1,
ZSWIM8, ACP2, MYO1D, GRN, ECE1, ATP1A1, FABP1, CTSD, ESRRA, TNS2, PPP1R12C, MAOA, TGOLN2, SELENOP, SEC16B, KIF13B, MVP, EPAS1, TMBIM1, TFE3, CYP27A1, NBL1, SUPT6H, LAMB2, C3,
LYVE1, SNX9, SURF4, TBC1D9B, CDC42BPB, HDLBP, NIBAN2, TMEM37, FAM120A, H6PD, PAPSS2, RUSF1, AGFG2, MGAT1, ILRUN, CAPNS1, BCL3, ZDHHC5, ARHGAP31, CTSZ, GNA11, INF2, PLCB3, RAB20, GAA,
SDF4, LAMP1, FOXO4, EPHX1, CES2, KCNQ1, NR1H4, SPTBN1, CERS2, CTDSP1, MINK1, CYP11A1, NID1, OAF, SQSTM1, UPF1, PC, PGAP6, KIAA2013, SLC38A10, PSAP, MGAT4B, PLXNB2, GAK, ALDH4A1,
NECTIN2, GSN, ZC3H12A, STAT3, FLVCR2, GRINA, CFB, POR, PTPRH, ADIPOR2, PDXK, APOE, ANXA11, ACO1, NOMO1, CEBPB, DNM2, TPCN1, ACADVL, SRC, RAB5C, GLUD1, AOX1, PFKFB3, ARHGEF11,
ATRN, BOK, ZC3H7B, NDST1, C2, LASP1, GASK1B, TNS1, CTSA, SIRPA, COBLL1, RHOB, PLXND1, NAGLU, NUCB1, FURIN, ARHGEF10L, SBNO2, TOM1, AGPAT3, IL13RA1, SLC12A4, ALDH3A2, TAOK2, TSPAN9,
OGFR, SNX33, GNS, RAB35, HEXB, KHNYN, CLDN23, TMEM127, NR5A1, PCK2, SCARB2, ISY1-RAB43, CTNND1, CD81, C4A, CLPTM1, C4B, SPSB1, TMT1A, C7, LRP10, SEC61A1, TNS3, RBM47, SERPINA5
